Potassium inwardly rectifying channel subfamily J (KCNJ)
Homo sapiens, HGNC gene groups

Inwardly rectifying potassium channels ( Kir, IRK ) are a specific subset of potassium selective ion channels. To date, seven subfamilies have been identified in various mammalian cell types and they are also found in plants. They are the targets of multiple toxins, and malfunction of the channels has been implicated in several diseases.

Identifier: HGNC group 276
Parent terms: subgroup of Potassium channels (KCN); subgroup of Voltage gated ion channels

Members (16):
KCNJ1 KCNJ10 KCNJ11 KCNJ12 KCNJ13 KCNJ14 KCNJ15 KCNJ16 KCNJ18 KCNJ2 KCNJ3 KCNJ4 KCNJ5 KCNJ6 KCNJ8 KCNJ9
